Gene list: Fibroblast growth factor family
Species: Homo sapiens
Database: Harmonizome dataset InterPro Predicted Protein Domain Annotations
Link: https://www.ebi.ac.uk/interpro/entry/IPR002209
Set type: protein domain
Association: protein-protein domain associations by sequence similarity to domain signatures
Measurement: association by computational motif search

Genes (22):
- FGF17 (fibroblast growth factor 17)
- FGF9 (fibroblast growth factor 9)
- FGF13 (fibroblast growth factor 13)
- FGF3 (fibroblast growth factor 3)
- FGF1 (fibroblast growth factor 1)
- FGF4 (fibroblast growth factor 4)
- FGF12 (fibroblast growth factor 12)
- FGF11 (fibroblast growth factor 11)
- FGF8 (fibroblast growth factor 8)
- FGF6 (fibroblast growth factor 6)
- FGF21 (fibroblast growth factor 21)
- FGF7 (fibroblast growth factor 7)
- FGF5 (fibroblast growth factor 5)
- FGF23 (fibroblast growth factor 23)
- FGF14 (fibroblast growth factor 14)
- FGF2 (fibroblast growth factor 2)
- FGF16 (fibroblast growth factor 16)
- FGF18 (fibroblast growth factor 18)
- FGF10 (fibroblast growth factor 10)
- FGF19 (fibroblast growth factor 19)
- FGF22 (fibroblast growth factor 22)
- FGF20 (fibroblast growth factor 20)
